Organism: Homo sapiens
Source: miEAA, NPInter mature

microRNAs (1):
- hsa-miR-361-3p

microRNA set: NONHSAG037882
